Organism: Xenopus tropicalis
Source: Alliance of Genome Resources disease annotations
Evidence codes: IEA electronic annotation

Associated genes (30):
- mhc1-uba12 (major histocompatibility complex, class 1, UB alpha chain, subfamily 12): marker via orthology, IEA based on HLA-A (Hsa)
- mhc1-uba16.2 (major histocompatibility complex, class 1, UB alpha chain, subfamily 16 member 2): marker via orthology, IEA based on HLA-A (Hsa)
- mhc1-uba7.2 (major histocompatibility complex, class 1, UB alpha chain, subfamily 7, member 2): marker via orthology, IEA based on HLA-A (Hsa)
- mhc1-uaa (major histocompatibility complex, class I, UA alpha chain): marker via orthology, IEA based on HLA-A (Hsa)
- mr1l (major histocompatibility complex, class I-related like): marker via orthology, IEA based on HLA-A (Hsa)
- mhc1-uba7.4 (major histocompatibility complex, class 1, UB alpha chain, subfamily 7, member 4): marker via orthology, IEA based on HLA-A (Hsa)
- LOC100490728 (major histocompatibility complex class I-related gene protein-like): marker via orthology, IEA based on HLA-A (Hsa)
- mhc1-uba4 (major histocompatibility complex, class 1, UB alpha chain, subfamily 4): marker via orthology, IEA based on HLA-A (Hsa)
- mhc1-uba16.4 (major histocompatibility complex, class 1, UB alpha chain, subfamily 16, member 4): marker via orthology, IEA based on HLA-A (Hsa)
- mhc1-uba13.2 (major histocompatibility complex, class 1, UB alpha chain, subfamily 13, member 2): marker via orthology, IEA based on HLA-A (Hsa)
- mhc1-uba16 (major histocompatibility complex, class 1, UB alpha chain, subfamily 16, member 1): marker via orthology, IEA based on HLA-A (Hsa)
- mhc1-uba13.5 (major histocompatibility complex, class 1, UB alpha chain, subfamily 13, member 5): marker via orthology, IEA based on HLA-A (Hsa)
- mhc1-uba13.3 (major histocompatibility complex, class 1, UB alpha chain, subfamily 13, member 3): marker via orthology, IEA based on HLA-A (Hsa)
- mhc1-uba5 (major histocompatibility complex, class 1, UB alpha chain, subfamily 5): marker via orthology, IEA based on HLA-A (Hsa)
- mhc1-uba14 (major histocompatibility complex, class 1, UB alpha chain, subfamily 14): marker via orthology, IEA based on HLA-A (Hsa)
- mhc1-uba1.2 (major histocompatibility complex, class 1, UB alpha chain, subfamily 1, member 2): marker via orthology, IEA based on HLA-A (Hsa)
- mhc1-uba2 (major histocompatibility complex, class 1, UB alpha chain, subfamily 2, member 1): marker via orthology, IEA based on HLA-A (Hsa)
- mhc1-uba2.2 (major histocompatibility complex, class 1, UB alpha chain, subfamily 2, member 2): marker via orthology, IEA based on HLA-A (Hsa)
- mhc1-uba7.6 (major histocompatibility complex, class 1, UB alpha chain, subfamily 7, member 6): marker via orthology, IEA based on HLA-A (Hsa)
- mhc1-uba6 (major histocompatibility complex, class 1, UB alpha chain, subfamily 6, member 1): marker via orthology, IEA based on HLA-A (Hsa)
- mhc1-uca (major histocompatibility complex, class 1, UC alpha chain): marker via orthology, IEA based on HLA-A (Hsa)
- mhc1-uba13 (major histocompatibility complex, class 1, UB alpha chain, subfamily 13, member 1): marker via orthology, IEA based on HLA-A (Hsa)
- mhc1-uba13.4 (major histocompatibility complex, class 1, UB alpha chain, subfamily 13, member 4): marker via orthology, IEA based on HLA-A (Hsa)
- mhc1-uba7.5 (major histocompatibility complex, class 1, UB alpha chain, subfamily 7, member 5): marker via orthology, IEA based on HLA-A (Hsa)
- mhc1-uba7.3 (major histocompatibility complex, class 1, UB alpha chain, subfamily 7, member 3): marker via orthology, IEA based on HLA-A (Hsa)
- azgp1 (provisional) (alpha-2-glycoprotein 1, zinc-binding (provisional)): marker via orthology, IEA based on HLA-A (Hsa)
- mhc1-uba16.3 (major histocompatibility complex, class 1, UB alpha chain, subfamily 16, member 3): marker via orthology, IEA based on HLA-A (Hsa)
- mhc1-uba15 (major histocompatibility complex, class 1, UB alpha chain, subfamily 15): marker via orthology, IEA based on HLA-A (Hsa)
- LOC101734387 (major histocompatibility complex class I-related gene protein-like): marker via orthology, IEA based on HLA-A (Hsa)
- mhc1-uda (major histocompatibility complex, class 1, UD alpha chain): marker via orthology, IEA based on HLA-A (Hsa)

Disease: Melkersson-Rosenthal syndrome
An idiopathic syndrome characterized by one or more of the following; recurrent orofacial swelling, relapsing facial paralysis, and fissured tongue (lingua plicata). The onset is usually in childhood and relapses are common. Cheilitis granulomatosa is a monosymptomatic variant of this condition. (Dermatol Clin 1996 Apr;14(2):371-9; Magalini & Magalini, Dictionary of Medical Syndromes, 4th ed, p531)
Identifier: DOID:1761
Synonyms: cheilitis granulomatosa; Cheilitis Granulomatosa, Facial Neuropathy, Orofacial Edema; cheilitis granulomatosa of Mescher-Melkersson-Rosenthal; Granulomatous Cheilitis; Macrocheilia, Facial Palsy, Edema; Melkerson Rosenthal Syndrome
Parent terms: is a urticaria; is a facial nerve disease; is a cheilitis; is a syndrome
